# OVOL2 (ovo like zinc finger 2) (part 1 of 2)

Organism: Homo sapiens
Source: TFLink, small- and large-scale evidence

Targets (5340):
A2ML1, AAAS, AAGAB, AAMDC, AAMP, AASDH, AASS, AATF, ABCA13, ABCA7, ABCB10, ABCC10, ABCC3, ABCE1, ABCF1, ABCF2, ABCF3, ABCG2, ABHD11, ABHD12, ABHD14A-ACY1, ABHD14B, ABHD5, ABI1, ABI2,
ABL1, ABLIM2, ABT1, ABTB1, ACAA1, ACACA, ACAD10, ACAD8, ACAD9, ACADM, ACADS, ACADVL, ACAT1, ACAT2, ACBD6, ACHE, ACKR2, ACO2, ACOT11, ACOT13, ACOT8, ACOX1, ACOX3, ACOXL, ACP1,
ACP2, ACP6, ACSL4, ACSS1, ACSS2, ACTB, ACTG1, ACTL6A, ACTN1, ACTR10, ACTR1A, ACTR1B, ACTR2, ACTR3C, ACTR5, ACTR8, ACVR2A, ACY1, ACYP1, ADAM10, ADAM11, ADAM15, ADAM22, ADAM9, ADAMTS15,
ADAMTS17, ADAP1, ADAP2, ADAR, ADAT1, ADAT3, ADCK1, ADCY6, ADGRA3, ADGRD1, ADGRE2, ADGRE5, ADGRG6, ADGRL2, ADIPOR1, ADIPOR2, ADISSP, ADK, ADNP, ADORA1, ADPRHL1, ADPRS, ADRM1, ADSL, ADSS1,
AEBP2, AFF1, AFG2A, AFG2B, AFG3L2, AFMID, AFTPH, AGBL5, AGK, AGL, AGO3, AGPAT1, AGPAT2, AGPAT5, AGXT, AHCTF1, AHCYL1, AHCYL2, AHDC1, AHI1, AHNAK, AHSA1, AHSA2P, AIMP1, AIMP2,
AIRIM, AK2, AK3, AK6, AK9, AKAP1, AKAP19, AKAP8, AKAP9, AKR1A1, AKR1D1, AKT1S1, AKT2, AKTIP, ALDH18A1, ALDH1A2, ALDH1B1, ALDH2, ALDH3A2, ALDH3B1, ALDH4A1, ALDH6A1, ALDH7A1, ALDH9A1, ALDOA,
ALG1, ALG10, ALG11, ALG13, ALG2, ALG5, ALKBH1, ALKBH2, ALKBH3, ALKBH6, ALKBH7, ALKBH8, ALLC, ALOXE3, ALYREF, AMD1, AMER1, AMN, AMN1, AMPD1, AMY2B, AMZ2, ANAPC10, ANAPC11, ANAPC16,
ANAPC2, ANAPC5, ANAPC7, ANG, ANGEL1, ANKFY1, ANKLE2, ANKMY2, ANKRA2, ANKRD10, ANKRD11, ANKRD13C, ANKRD13C-DT, ANKRD17, ANKRD23, ANKRD24, ANKRD26, ANKRD27, ANKRD37, ANKRD39, ANKRD40, ANKRD46, ANKRD49, ANKRD54, ANKRD9,
ANKS1A, ANKS1B, ANKS4B, ANLN, ANO10, ANO6, ANO9, ANP32B, ANP32E, ANTKMT, ANTXR2, ANXA2, ANXA2R, ANXA3, ANXA4, ANXA5, ANXA6, AOPEP, AP1B1, AP1G2, AP1M1, AP1M2, AP1S1, AP1S3, AP2M1,
AP2S1, AP3B1, AP3M1, AP3M2, AP3S1, AP4B1, AP4E1, AP5M1, AP5S1, APAF1, APBA3, APBB2, APBB3, APC, APEH, APEX1, API5, APLF, APMAP, APOL2, APOLD1, APOM, APPBP2, APPL1, APPL2,
APTX, AQP7, AQR, ARAF, ARAP1, ARB2A, AREL1, ARF1, ARF3, ARF6, ARFGAP2, ARFIP2, ARFRP1, ARHGAP1, ARHGAP11B, ARHGAP12, ARHGAP19, ARHGAP21, ARHGAP26, ARHGAP27, ARHGAP40, ARHGAP44, ARHGEF1, ARHGEF10L, ARHGEF17,
ARHGEF18, ARHGEF19, ARHGEF2, ARHGEF37, ARHGEF38, ARHGEF39, ARHGEF7, ARHGEF9, ARID1A, ARID2, ARID3B, ARID4A, ARL14EP, ARL15, ARL2, ARL2-SNX15, ARL2BP, ARL4A, ARL5B, ARL6IP4, ARL8B, ARMC1, ARMC10, ARMC5, ARMC6,
ARMC8, ARMC9, ARMCX5, ARMH4, ARNT, ARPC4, ARPC4-TTLL3, ARPC5L, ARPIN, ARPIN-AP3S2, ARPP19, ARPP21, ARRDC1, ARRDC3, ARSJ, ART5, ASAH1, ASAH2B, ASAP3, ASB1, ASB3, ASB6, ASB7, ASCC1, ASCC2,
ASCC3, ASDURF, ASF1B, ASH2L, ASL, ASMTL, ASNS, ASNSD1, ASPH, ASPSCR1, ASTE1, ASXL1, ATAD1, ATAD2, ATAD3A, ATAT1, ATE1, ATF2, ATF3, ATF5, ATF6B, ATF7, ATF7-NPFF, ATF7IP2, ATG12,
ATG14, ATG16L1, ATG16L2, ATG2A, ATG4A, ATG4C, ATG4D, ATG7, ATIC, ATL2, ATN1, ATOX1, ATP10B, ATP11B, ATP11C, ATP13A1, ATP13A4, ATP23, ATP2B1, ATP5F1A, ATP5F1C, ATP5F1D, ATP5IF1, ATP5MC1, ATP5ME,
ATP5MG, ATP5MJ, ATP5MK, ATP5PD, ATP5PF, ATP6V0A2, ATP6V0D1, ATP6V0E2, ATP6V1B2, ATP6V1C1, ATP6V1F, ATP6V1H, ATP7B, ATP8A1, ATP8B1, ATP9B, ATPSCKMT, ATR, ATRIP, ATRN, ATXN1, ATXN1L, ATXN2, ATXN2L, ATXN7L1,
ATXN7L3, AURKB, AVL9, AVPI1, AZIN1, B2M, B3GALNT2, B3GALT4, B3GALT6, B3GAT3, B3GNT3, B3GNT5, B4GALT3, B4GALT4, B9D1, BABAM1, BAD, BAG1, BAG5, BAG6, BAK1, BANF2, BATF, BAZ1B, BBC3,
BBIP1, BBOF1, BBS10, BBS12, BBS2, BBS4, BBS5, BBS7, BBS9, BBX, BCAR1, BCAR3, BCAS2, BCAS3, BCAT1, BCKDHA, BCKDHB, BCL2L11, BCL2L12, BCL2L14, BCL2L2, BCL3, BCL6, BCL9, BCL9L,
BCLAF3, BCO2, BCORL1, BECN1, BFSP1, BHLHE40, BHLHE41, BICD1, BICD2, BICDL1, BIN3, BIRC2, BIRC5, BIVM, BLCAP, BLOC1S4, BLOC1S5, BLOC1S5-TXNDC5, BLTP1, BLTP2, BLZF1, BMAL1, BMF, BMP2K, BMS1,
BNIP2, BNIP3L, BOD1L1, BORA, BPGM, BPNT1, BRAP, BRAT1, BRCA1, BRCA2, BRD2, BRF1, BRIP1, BRPF1, BRSK2, BRWD1, BRWD3, BSCL2, BST2, BTBD16, BTBD19, BTBD3, BTD, BTK, BTRC,
BUB1B, BUD13, BUD31, BZW1, BZW2, C11orf24, C11orf71, C11orf91, C11orf98, C12orf76, C15orf61, C16orf46, C17orf100, C17orf75, C18orf21, C18orf32, C18orf54, C19orf33, C19orf47, C19orf48P, C19orf53, C1orf105, C1orf116, C1orf122, C1orf198,
C1orf210, C1orf226, C1orf35, C1orf50, C1orf56, C1orf74, C20orf144, C20orf96, C22orf23, C22orf46P, C2CD2L, C2CD5, C2orf15, C2orf42, C2orf81, C2orf92, C3, C3orf38, C3orf52, C4orf33, C4orf36, C4orf46, C5orf22, C5orf47, C5orf63,
C6orf120, C6orf132, C6orf52, C6orf62, C6orf89, C7orf25, C8orf76, C9orf72, C9orf78, CA13, CAAP1, CACFD1, CACNA1A, CACNA2D4, CACNB3, CACNB4, CACTIN, CACUL1, CADM1, CADPS2, CALCOCO1, CALCOCO2, CALM1, CALM2, CALM3,
CALU, CAMK2A, CAMK2N1, CAMLG, CAMSAP1, CAMSAP2, CANT1, CAP1, CAPG, CAPN10, CAPN15, CAPN5, CAPN8, CAPNS1, CAPRIN1, CAPRIN2, CAPS2, CAPZA2, CAPZB, CARD8, CARMIL1, CARNMT1, CARS2, CASD1, CASP3,
CASP8, CASP9, CAT, CATSPERD, CAV1, CAVIN3, CBFA2T2, CBFB, CBLB, CBR4, CBX1, CBX3, CBX4, CBX5, CBX8, CC2D1B, CCAR2, CCDC102B, CCDC112, CCDC121, CCDC122, CCDC125, CCDC126, CCDC134, CCDC137,
CCDC142, CCDC146, CCDC157, CCDC159, CCDC163, CCDC167, CCDC174, CCDC18, CCDC183, CCDC186, CCDC191, CCDC192, CCDC196, CCDC24, CCDC25, CCDC28A, CCDC28A-AS1, CCDC30, CCDC34, CCDC40, CCDC51, CCDC59, CCDC6, CCDC66, CCDC7,
CCDC82, CCDC83, CCDC85A, CCDC85C, CCDC86, CCDC87, CCDC88A, CCDC88B, CCDC9, CCDC97, CCDC9B, CCHCR1, CCM2, CCNA2, CCNB1, CCND2, CCND3, CCNDBP1, CCNG1, CCNH, CCNK, CCNT1, CCNT2, CCNYL1, CCPG1,
CCS, CCSER1, CCT4, CCT5, CCT6A, CCT6B, CCT7, CD109, CD151, CD44, CD46, CD55, CD58, CD63, CD70, CD82, CD8A, CDC14B, CDC20B, CDC25A, CDC25C, CDC26, CDC34, CDC37, CDC37L1,
CDC40, CDC42BPG, CDC42EP4, CDC42SE1, CDC45, CDC6, CDC7, CDCA2, CDCA7, CDCA7L, CDCA8, CDH1, CDH17, CDH24, CDH3, CDH5, CDHR3, CDIPT, CDK11A, CDK11B, CDK12, CDK13, CDK14, CDK16, CDK17,
CDK18, CDK2AP2, CDK4, CDK5, CDK5RAP3, CDK8, CDKAL1, CDKN2A, CDKN2AIP, CDKN2B, CDKN2C, CDKN2D, CDKN3, CDON, CDPF1, CDR2, CDR2L, CDV3, CEBPZ, CEBPZOS, CECR2, CELSR3, CEMP1, CENPA, CENPBD1P,
CENPE, CENPF, CENPK, CENPL, CENPM, CENPN, CENPO, CENPS, CENPS-CORT, CENPT, CENPU, CEP104, CEP120, CEP170, CEP170B, CEP192, CEP20, CEP250, CEP295, CEP350, CEP44, CEP57, CEP57L1, CEP68, CEP70,
CEP78, CEP83, CEP85, CEP95, CEPT1, CERS5, CERS6, CERT1, CES4A, CETN3, CFAP119, CFAP210, CFAP298, CFAP298-TCP10L, CFAP299, CFAP36, CFAP410, CFAP418, CFAP43, CFAP53, CFAP57, CFAP58, CFAP61, CFAP70, CFAP96,
CFDP1, CFL1, CFLAR, CFTR, CGGBP1, CHAC2, CHCHD1, CHCHD10, CHCHD2, CHCHD4, CHCHD5, CHCHD6, CHCT1, CHD1L, CHD2, CHD8, CHEK1, CHEK2, CHERP, CHFR, CHKB, CHKB-CPT1B, CHLSN, CHM, CHMP1A,
CHMP2A, CHMP3, CHMP4A, CHMP4C, CHMP5, CHMP7, CHN2, CHORDC1, CHP1, CHPF, CHPF2, CHRAC1, CHRNA2, CHRNA5, CHRNA7, CHSY3, CHTOP, CHURC1, CHURC1-FNTB, CIAO1, CIAO3, CIAPIN1, CIB1, CIC, CIMIP6,
CINP, CIP2A, CIPC, CIRBP, CIRSR, CISD3, CISH, CKAP5, CKLF, CKS1B, CKS2, CLASP1, CLASP2, CLASRP, CLBA1, CLCN5, CLDN23, CLDN4, CLDN7, CLDND2, CLEC16A, CLECL1, CLIC4, CLIC5, CLK1,
CLK2, CLK4, CLN6, CLN8, CLNS1A, CLOCK, CLP1, CLPP, CLPX, CLSPN, CLSTN1, CLSTN3, CLTA, CMBL, CMC1, CMC2, CMTR1, CMTR2, CNBD2, CNBP, CNEP1R1, CNGA4, CNIH1, CNKSR3, CNNM2,
CNOT1, CNOT12, CNOT3, CNOT4, CNOT6L, CNOT7, CNOT8, CNPPD1, CNST, CNTD1, CNTLN, CNTN2, CNTN6, CNTRL, CNTROB, COA1, COA3, COA5, COA8, COG2, COG3, COG6, COG8, COIL, COL17A1,
COL4A3, COL4A4, COLEC11, COMMD1, COMMD10, COMMD2, COMMD4, COMMD5, COMT, COPA, COPB2, COPG1, COPS3, COPS4, COPS5, COPS7A, COPS8, COPZ1, COQ10B, COQ3, COQ4, COQ5, COQ7, COQ8A, COQ8B,
COQ9, CORO1C, COX10, COX19, COX20, COX4I1, COX6A1, COX6C, COX7C, COX8A, COXFA4, CPAP, CPD, CPEB2, CPLANE1, CPLANE2, CPNE1, CPNE5, CPOX, CPS1, CPSF3, CPSF4, CPSF7, CPT1A, CR2,
CRACD, CRACR2B, CRADD, CRAT, CRB3, CREB1, CREB3, CREB3L2, CREB3L4, CREBL2, CREM, CRHR1, CRIPT, CRK, CRNKL1, CROT, CRTC1, CRTC3, CRY1, CRY2, CRYBG1, CRYBG2, CRYZ, CRYZL1, CS,
CSAD, CSDE1, CSE1L, CSKMT, CSNK1A1, CSNK1D, CSNK1G3, CSNK2A1, CSNK2A2, CSNK2B, CSPP1, CSRNP2, CSRP2, CSTF2, CSTF3, CSTPP1, CTBP1, CTBP2, CTCF, CTDP1, CTDSP2, CTH, CTHRC1, CTLA4, CTNNA1,
CTNNBIP1, CTNNBL1, CTNND1, CTPS1, CTR9, CTSA, CTSB, CTSC, CTU1, CUEDC2, CUL2, CUL3, CUL4A, CUL4B, CUL5, CUL7, CWC15, CWC25, CWF19L1, CWF19L2, CXCL2, CXXC1, CYB561D1, CYB5B, CYB5D1,
CYBC1, CYC1, CYP1A1, CYP20A1, CYP26B1, CYP27A1, CYP2R1, CYP2S1, CYP2U1, CYP46A1, CYP4F3, CYP4V2, CYSRT1, CYTH2, CZIB, DAB2IP, DAG1, DAGLB, DALRD3, DAPK1, DAPK3, DARS1, DAXX, DAZAP1, DAZAP2,
DBF4, DBF4B, DBNDD2, DBP, DBT, DCAF1, DCAF11, DCAF12, DCAF13, DCAF15, DCAF16, DCAF8, DCAKD, DCBLD2, DCK, DCLRE1B, DCLRE1C, DCP1A, DCP1B, DCP2, DCTN1, DCTN3, DCTN4, DCTN5, DCTPP1,
DCUN1D2, DCUN1D3, DCUN1D4, DCXR, DDA1, DDB1, DDHD1, DDHD2, DDIAS, DDIT4, DDR1, DDX11, DDX18, DDX21, DDX27, DDX31, DDX39A, DDX39B, DDX3X, DDX46, DDX49, DDX5, DDX51, DDX52, DDX55,
DDX56, DDX60L, DEAF1, DECR1, DEDD, DELE1, DENND1B, DENND2D, DENND4A, DENND4C, DENND5A, DENND6B, DENR, DEPDC1, DEPDC1B, DEPDC5, DEPDC7, DERL2, DERL3, DESI1, DET1, DFFA, DFFB, DGAT1, DGCR6L,
DGCR8, DGKA, DGKG, DGLUCY, DGUOK, DHCR7, DHFR2, DHODH, DHPS, DHRS1, DHRS13, DHRS4L2, DHTKD1, DHX15, DHX30, DHX34, DHX35, DHX36, DHX37, DHX40, DHX8, DIABLO, DIAPH1, DIMT1, DIP2A,
DIP2C-AS1, DIS3L2, DKK1, DKKL1, DLD, DLG4, DLL1, DLST, DLX1, DLX2, DLX6, DMAC2, DMAC2L, DMAP1, DMKN, DMPK, DMTF1, DMXL1, DMXL2, DNA2, DNAAF10, DNAAF19, DNAAF5, DNAH2, DNAH6,
DNAI1, DNAI7, DNAJA1, DNAJB11, DNAJB13, DNAJB5, DNAJB6, DNAJB9, DNAJC10, DNAJC18, DNAJC2, DNAJC21, DNAJC24, DNAJC25, DNAJC25-GNG10, DNAJC27, DNAJC3, DNAJC7, DNAL1, DNASE1, DNM1L, DNM2, DNMBP, DNMT1, DNPEP,
DNTTIP1, DNTTIP2, DOCK10, DOCK8, DOHH, DOK1, DOK4, DOLPP1, DORIP1, DPCD, DPF2, DPF3, DPH3, DPH6, DPM1, DPM2, DPP3, DPY19L3, DPY30, DPYSL2, DR1, DRAM1, DRAM2, DRC10, DRC4,
DRC8, DRC9, DROSHA, DSC2, DSCC1, DSE, DSN1, DST, DSTN, DTD1, DTL, DTWD1, DTX3L, DTYMK, DUSP23, DUSP28, DUSP6, DUT, DVL2, DYM, DYNC1I2, DYNC1LI1, DYNC2H1, DYNC2I2, DYNLL1,
DYNLRB1, DYNLT1, DYRK3, DZANK1, DZIP3, E2F2, E2F5, E2F7, E4F1, EAF2, EARS2, EBAG9, EBNA1BP2, EBP, ECD, ECH1, ECI2, ECSIT, ECT2, EDC3, EDEM2, EDF1, EDN1, EED, EEF1A1,
EEF1AKMT2, EEF1B2, EEF1D, EEF1G, EEFSEC, EEIG1, EEPD1, EFCAB14, EFCAB5, EFCAB7, EFEMP2, EFHD1, EFL1, EFNA3, EFNA4, EFNB1, EFNB2, EFTUD2, EGLN2, EHBP1, EHBP1L1, EHD1, EHD4, EHF, EHMT1,
EHMT2, EI24, EID1, EIF2AK1, EIF2AK3, EIF2B1, EIF2B4, EIF2B5, EIF2D, EIF2S2, EIF2S3, EIF3B, EIF3D, EIF3E, EIF3F, EIF3H, EIF3I, EIF3J, EIF3K, EIF3M, EIF4A1, EIF4A3, EIF4E, EIF4E2, EIF4EBP2,
EIF4EBP3, EIF4ENIF1, EIF4G2, EIF4G3, EIF4H, EIF5, EIF5A, EIF6, ELAC2, ELAVL1, ELF1, ELF2, ELK4, ELL, ELMOD2, ELMOD3, ELOA, ELOB, ELOC, ELOF1, ELOVL1, ELOVL7, ELP3, ELP4, ELP6,
EMC1, EMC3, EMC4, EMC6, EMC7, EMC8, EME2, EML2, EML4, EML6, EMP1, EMP2, EMSY, ENAH, ENDOD1, ENDOV, ENKUR, ENO1, ENO2, ENPP3, ENTPD6, ENTPD7, ENTREP3, ENY2, EOGT,
EP300, EPB41L4A, EPB41L5, EPC1, EPC2, EPCAM, EPDR1, EPG5, EPHB3, EPHB4, EPHB6, EPM2A, EPM2AIP1, EPRS1, EPX, ERAL1, ERAP1, ERBB2, ERBB3, ERBIN, ERC1, ERCC1, ERCC6, ERCC6L, ERCC8,
EREG, ERF, ERGIC3, ERI1, ERI2, ERICH1, ERLEC1, ERLIN1, ERLIN2, ERMP1, ERP29, ERP44, ESCO1, ESD, ESR2, ESRP1, ESRP2, ESRRA, ESS2, ESYT1, ESYT2, ETF1, ETFA, ETFDH, ETFRF1,
ETNK1, ETS2, ETV1, ETV2, ETV3, ETV4, ETV5, ETV6, ETV7, EVA1C, EVI5, EVI5L, EWSR1, EXD1, EXO1, EXOC1, EXOC5, EXOC6B, EXOC7, EXOC8, EXOG, EXOSC1, EXOSC10, EXOSC2, EXOSC3,
EXOSC4, EXOSC5, EXOSC6, EXOSC8, EXOSC9, EXTL2, EXTL3, EZH1, EZH2, F12, F3, FAABTP, FAAP100, FAAP20, FADS2, FAF1, FAHD2A, FAIM, FAM110A, FAM120AOS, FAM120C, FAM13A, FAM13B, FAM149B1, FAM168A,
FAM174B, FAM177A1, FAM185A, FAM187A, FAM199X, FAM204A, FAM219A, FAM220A, FAM221A, FAM222B, FAM227B, FAM228B, FAM3D, FAM43A, FAM47E, FAM53C, FAM76B, FAM78B, FAM86C1P, FAM8A1, FAN1, FANCA, FANCC, FANCD2, FANCG,
FANCI, FANCL, FAR1, FARP2, FARS2, FARSA, FASN, FASTKD2, FASTKD4, FASTKD5, FBL, FBLIM1, FBP1, FBRS, FBXL13, FBXL17, FBXL18, FBXL5, FBXL6, FBXL8, FBXL9P, FBXO16, FBXO21, FBXO22, FBXO24,
FBXO34, FBXO36, FBXO38, FBXO4, FBXO41, FBXO42, FBXO45, FBXO46, FBXO48, FBXO8, FBXO9, FBXW7, FBXW9, FCF1, FCHO2, FCHSD1, FCRL4, FCSK, FDFT1, FDPS, FDX2, FEN1, FERMT1, FEZF1, FGD4,
FGD6, FGF12, FH, FHAD1, FHIP1B, FHOD1, FHOD3, FIG4, FIGNL1, FIP1L1, FIZ1, FKBP11, FKBP14, FKBP15, FKBP1A, FKBP3, FKBP9, FKBPL, FLII, FLYWCH2, FMNL3, FMO4, FNBP4, FNDC3A, FNDC3B,
FNIP1, FNTA, FNTB, FOCAD, FOSB, FOSL1, FOXA2, FOXJ3, FOXL1, FOXM1, FOXN2, FOXN3, FOXO6, FOXQ1, FRA10AC1, FRAT2, FRG1, FRK, FRMD3, FRMD5, FRMD6, FRS2, FRS3, FRY, FRYL,
FSIP1, FTH1, FTSJ1, FUBP3, FURIN, FUT2, FUT8, FXR1, FXR2, FXYD5, FYRD1, FYTTD1, FZD1, FZD3, FZD5, FZD7, FZR1, G2E3, G3BP2, G6PD, GAB3, GABARAP, GABARAPL2, GABPA, GABPB2,
GAD1, GADD45B, GADD45GIP1, GADL1, GAK, GALE, GALK2, GALNS, GALNT10, GALNT18, GALNT3, GALNT6, GALNT7, GALT, GANAB, GAPDH, GARNL3, GAS2, GAS2L3, GATA6, GATAD1, GATAD2A, GATAD2B, GBA1, GBA2,
GCAT, GCC1, GCC2, GCDH, GCFC2, GCLC, GCN1, GCNT1, GDAP1, GDAP2, GDF15, GDF5, GDF9, GDI2, GDPGP1, GEM, GEMIN2, GEMIN5, GEMIN8, GEN1, GET1, GET4, GFER, GFI1B, GFM2,
GFOD2, GFPT1, GFUS, GGA1, GGA3, GGCX, GGNBP2, GHDC, GHITM, GIGYF2, GIN1, GINS1, GIPC1, GK5, GLA, GLB1L, GLG1, GLI1, GLIPR1L2, GLOD4, GLRX, GLRX3, GLRX5, GLT8D1, GLUD1,
GLYR1, GMFB, GMNN, GMPPA, GMPR2, GNA13, GNAI2, GNAI3, GNAL, GNAZ, GNB2, GNB5, GNG5, GNL1, GNPNAT1, GNS, GOLGA2, GOLGA4, GOLGB1, GOLM2, GOLPH3L, GOLT1B, GON4L, GON7, GORAB,
GORASP2, GOSR1, GOSR2, GPAA1, GPAM, GPANK1, GPATCH2, GPATCH4, GPBP1L1, GPC1, GPD2, GPER1, GPHN, GPI, GPKOW, GPN1, GPN2, GPNMB, GPR107, GPR137, GPR137C, GPR155, GPR176, GPR35, GPR63,
GPRC5C, GPS2, GPSM2, GPX1, GRAMD2B, GRB14, GRB2, GRHL2, GRHL3, GRHPR, GRIK4, GRIPAP1, GRK6, GRN, GRPEL1, GRPEL2, GRWD1, GSDMD, GSE1, GSK3A, GSPT1, GSTA4, GSTCD, GSTK1, GSTM4,
GSTO1, GSTO2, GSTZ1, GTF2A1, GTF2A2, GTF2B, GTF2E1, GTF2F2, GTF2H1, GTF2H3, GTF2H5, GTF3C1, GTF3C2, GTF3C3, GTF3C6, GTPBP1, GTPBP2, GTPBP4, GTPBP8, GUCD1, GUF1, GUK1, GVQW3, GXYLT1, GXYLT2,
GYS1, GZF1, H1-10, H1-2, H2AC11, H2AC6, H2AC7, H2AZ1, H2BC11, H2BC12, H2BC15, H2BC17, H2BC3, H2BC4, H3-3A, H3C1, H4C1, HACD2, HACD3, HACE1, HACL1, HAPSTR1, HARS1, HARS2, HASPIN,
HAUS2, HAUS3, HAUS4, HAUS5, HAUS6, HAUS8, HAVCR1, HAX1, HBEGF, HCFC1R1, HCN3, HDAC1, HDAC11, HDAC2, HDAC3, HDAC4, HDAC6, HDAC7, HDAC8, HDGF, HDHD2, HDHD5, HDLBP, HEATR3, HEATR4,
HEATR6, HEBP1, HECTD1, HECTD3, HELB, HELLS, HELT, HELZ, HELZ2, HEMK1, HEMK2, HERC3, HERC4, HERC6, HERPUD1, HES1, HESX1, HEXA, HEXB, HEXIM1, HEXIM2, HEY1, HIF1AN, HIGD1A, HIGD2B,
HINT1, HIP1R, HIPK1, HIRA, HIRIP3, HJURP, HK1, HLA-DMA, HLA-F, HLCS, HM13, HMBS, HMCES, HMG20A, HMGA2, HMGB1, HMGB4, HMGCS1, HMGN2, HMGN4, HMGXB3, HMGXB4, HMOX2, HNF1A, HNF4A,
HNF4G, HNMT, HNRNPA1, HNRNPA2B1, HNRNPA3, HNRNPAB, HNRNPC, HNRNPDL, HNRNPF, HNRNPH2, HNRNPH3, HNRNPU, HNRNPUL2, HNRNPUL2-BSCL2, HOMER1, HOMER2, HOOK1, HOXA1, HOXA10, HOXA13, HOXA4, HOXA7, HOXB9, HOXD12, HOXD8,
HP1BP3, HPGD, HPS3, HPS5, HPSE, HR, HRCT1, HRK, HS2ST1, HSBP1, HSCB, HSD11B1L, HSD11B2, HSD17B10, HSD17B11, HSD17B12, HSD17B2, HSD17B4, HSD17B6, HSDL2, HSP90AA1, HSP90B1, HSPA13, HSPA1A, HSPA1B,
HSPA2, HSPA4, HSPA4L, HSPA8, HSPBP1, HTATIP2, HTD2, HTT, HUS1, HUWE1, HYCC1, IARS1, ICA1, ICAM2, ICE1, ICE2, ID1, ID3, IDH3A, IDH3B, IDH3G, IER5, IFI27L2, IFNAR1, IFNLR1,
IFT122, IFT140, IFT172, IFT25, IFT27, IFT46, IFT52, IFT56, IFT57, IFT74, IFT80, IFT88, IGBP1, IGFL4, IGFLR1, IGSF9, IK, IKBIP, IKBKB, IL32, IL4I1, IL6R, IL6ST, ILF2, ILK,
ILRUN, IMMP1L, IMMP2L, IMMT, IMP3, IMP4, IMPA1, IMPA2, IMPACT, IMPDH1, IMPDH2, INAVA, ING1, ING2, ING3, ING5, INHBA, INIP, INKA2, INO80, INO80B, INO80B-WBP1, INO80E, INPP5B, INPP5K,
INSIG2, INSR, INTS10, INTS12, INTS2, INTS3, INTS4, INTS6, INTS7, INTS8, INVS, IPO11, IPO4, IPO7, IPO8, IPO9, IPPK, IQANK1, IQCB1, IQCC, IQCH, IQCK, IQGAP1, IQGAP2, IQSEC1,
IQSEC2, IQUB, IREB2, IRF1, IRF2, IRF2BP1, IRF3, IRF9, IRGQ, IRS1, IRX5, ISCA1, ISCU, ISG20, ISG20L2, ISL1, ISM1, ISOC2, IST1, ISY1, ITFG1, ITFG2, ITGA2, ITGA2B, ITGA3,
ITGA6, ITGAE, ITGB1, ITGB1BP1, ITGB3BP, ITGB5, ITM2C, ITPA, ITPKC, ITPR1, ITPR3, ITPRID2, ITPRIP, ITSN1, ITSN2, IVD, IWS1, IZUMO4, JADE2, JKAMP, JMJD4, JMJD6, JMJD8, JMY, JOSD2,
JPT2, JRKL, JSRP1, JTB, JUP, KALRN, KANK1, KANK2, KANSL1, KANSL3, KAT14, KAT5, KAT6A, KAT6B, KATNA1, KATNB1, KATNBL1, KATNIP, KAZALD1, KAZN, KBTBD4, KBTBD6, KBTBD8, KCNAB2, KCNF1,
KCNG3, KCNH4, KCNIP2, KCNJ15, KCNN4, KCTD11, KCTD13, KCTD16, KCTD2, KCTD3, KCTD5, KCTD6, KCTD9, KDF1, KDM1B, KDM2A, KDM2B, KDM3A, KDM3B, KDM4B, KDM4C, KDM4D, KDM5C, KDM6B, KDSR,
KEAP1, KIAA0319L, KIAA0586, KIAA0753, KIAA0825, KIAA1143, KIAA1191, KIAA1328, KIAA1586, KIAA1671, KIF14, KIF15, KIF16B, KIF17, KIF18A, KIF21A, KIF22, KIF23, KIF27, KIF2A, KIF3A, KIF4A, KIF5B, KIFAP3, KIFBP,
KIFC2, KIN, KIRREL1, KIRREL2, KIZ, KLC1, KLF13, KLF16, KLF5, KLF6, KLF7, KLHDC10, KLHDC2, KLHDC3, KLHDC4, KLHL11, KLHL20, KLHL21, KLHL24, KLHL7, KLHL9, KLK10, KLRG1, KMT5A, KNL1,
KNOP1, KNSTRN, KNTC1, KPNA1, KPNA2, KPNA3, KPNA4, KPNA5, KPNA6, KPNB1, KPTN, KRABD2, KRABD4, KRABD5, KRCC1, KRR1, KRT10, KRT10-AS1, KRT15, KRT19, KRT6C, KRT8, KRTCAP2, KRTCAP3, KTI12,
KYAT3, L2HGDH, L3HYPDH, L3MBTL2, L3MBTL4, LACC1, LACTB, LAD1, LAMA3, LAMB1, LAMB2, LAMB3, LAMC2, LAMP1, LAMP3, LAMTOR1, LAMTOR5, LARP1, LARP4, LARP7, LASP1, LATS2, LBHD1, LBR, LCLAT1,
LDAF1, LDAH, LDB1, LDHA, LDHB, LDLR, LEF1, LEKR1, LEMD1, LEMD2, LEMD3, LENG1, LENG8, LEPR, LEPROT, LFNG, LGI3, LGMN, LGR6, LIAS, LIMA1, LIMCH1, LIMK2, LIN37, LIN52,
LIN54, LIN7C, LINC02693, LINC03040, LIPG, LIPT1, LITAF, LLGL2, LLPH, LMAN2L, LMBR1, LMBR1L, LMBRD2, LMF1, LMF2, LMLN, LMNTD2, LMO4, LMO7, LMTK2, LNP1, LNPK, LNX2, LOC730098, LONP1,
LONP2, LONRF3, LOXL2, LOXL3, LPAR2, LPAR5, LPCAT3, LPIN3, LPP, LRAT, LRATD2, LRCH3, LRCH4, LRFN2, LRFN4, LRIG1, LRIG3, LRP10, LRP1B, LRP2BP, LRP3, LRP6, LRPAP1, LRR1, LRRC19,
LRRC31, LRRC40, LRRC41, LRRC42, LRRC49, LRRC58, LRRC59, LRRC71, LRRCC1, LRRD1, LRRFIP2, LRRK1, LRWD1, LSM1, LSM10, LSM11, LSM14B, LSM2, LSM4, LSM5, LSM6, LSM7, LSM8, LSMEM1, LSR,
LTAP1, LTB4R2, LTBP1, LTBP3, LTBP4, LTBR, LUC7L3, LURAP1L, LUZP1, LY6G5C, LY75, LYPD5, LYPD8, LYPLAL1, LYRM1, LYRM2, LYRM4, LYST, LZTFL1, M6PR, MACIR, MACROD1, MACROD2, MAD1L1, MAD2L1,
MAD2L1BP, MAF1, MAFF, MAGED2, MAGI1, MAGI3, MAGOHB, MAIP1, MAL2, MALRD1, MALSU1, MAN1B1, MAN2A1, MAN2A2, MAP1S, MAP2K1, MAP2K2, MAP2K5, MAP2K7, MAP3K10, MAP3K14, MAP3K3, MAP3K5, MAP3K7CL, MAP3K9,
MAP4, MAP4K1, MAP4K5, MAPK10, MAPK14, MAPK7, MAPK8IP3, MAPK9, MAPKAP1, MAPKAPK3, MAPRE2, MAPT, MARCHF6, MARCHF7, MARCHF9, MARF1, MARK3, MARS1, MAST4, MATCAP1, MATCAP2, MATN1, MATN4, MATR3, MAVS,
MAX, MAZ, MB21D2, MBD3, MBD3L1, MBD4, MBD6, MBIP, MBLAC2, MBTD1, MBTPS2, MCAT, MCCC1, MCCC2, MCEE, MCF2L, MCFD2, MCL1, MCM3, MCM3AP, MCM4, MCM5, MCMBP, MCOLN1, MCOLN3,
MCPH1, MCRIP1, MCRS1, MCTP1, MCTP2, MCTS1, MCU, MDFIC, MDH1, MDH1B, MDH2, MDM2, MDM4, MDP1, ME1, ME3, MEA1, MEAK7, MECR, MED1, MED12L, MED14, MED15, MED16, MED17,
MED18, MED21, MED22, MED23, MED26, MED27, MED29, MED30, MED31, MED4, MED6, MED8, MEF2A, MEF2C, MEF2D, MEFV, MEGF9, MEIS1, MEMO1, MEST, METAP1D, METTL13, METTL14, METTL15, METTL17,
METTL21A, METTL22, METTL23, METTL25, METTL25B, METTL2B, METTL3, METTL9, MEX3C, MFN1, MFN2, MFSD1, MFSD11, MFSD12, MGAT2, MGAT4B, MGAT4C, MGME1, MGRN1, MGST1, MGST2, MIA2, MIA3, MIB1, MIB2,
MICU2, MID1IP1, MIDEAS, MIEF1, MIEN1, MIF4GD, MIGA1, MIGA2, MINDY1, MINDY4, MINK1, MINPP1, MIR1915HG, MIS12, MIS18A, MIS18BP1, MISFA, MITD1, MKNK1, MKNK2, MKRN1, MKRN2, MKX, MLH1, MLH3,
MLKL, MLLT10, MLLT3, MMAB, MMACHC, MMP11, MMP15, MMP25, MMS22L, MNS1, MNT, MNX1, MOAP1, MOB3A, MOCS2, MOCS3, MOGS, MOK, MON1A, MON1B, MON2, MOSPD3, MOV10, MPC1, MPG,
MPHOSPH10, MPHOSPH9, MPIG6B, MPLKIP, MPND, MPP1, MPPE1, MPPED2, MPST, MPV17, MRE11, MRFAP1, MRFAP1L1, MRM2, MRM3, MRNIP, MRO, MROH1, MROH8, MRPL1, MRPL12, MRPL15, MRPL17, MRPL19, MRPL20,
MRPL21, MRPL3, MRPL30, MRPL32, MRPL33, MRPL35, MRPL36, MRPL38, MRPL39, MRPL4, MRPL40, MRPL42, MRPL44, MRPL45, MRPL47, MRPL50, MRPL51, MRPL53, MRPL54, MRPL55, MRPL9, MRPS12, MRPS16, MRPS17, MRPS18B,
MRPS21, MRPS22, MRPS23, MRPS25, MRPS26, MRPS27, MRPS30, MRPS31, MRPS34, MRPS35, MRPS5, MRPS7, MRRF, MRS2, MRTFB, MRTO4, MSANTD2, MSANTD4, MSL2, MSRB1, MST1, MST1R, MSTO1, MT-CO1, MT1F,
MT1X, MT2A, MTAP, MTCH1, MTERF3, MTF1, MTF2, MTFMT, MTFR1L, MTG1, MTG2, MTHFD1, MTHFD2, MTHFD2L, MTHFSD, MTIF2, MTIF3, MTLN, MTMR14, MTMR2, MTMR3, MTNAP1, MTO1, MTPAP, MTPN
